# TG(22:1(13Z)/24:0/22:5(4Z,7Z,10Z,13Z,16Z))

Organism: Homo sapiens
Source: Harmonizome dataset HMDB Metabolites of Enzymes
Set type: metabolite
Association: protein-metabolite associations by manual literature curation
Measurement: association by literature curation

Genes (34):
- APOA1 (apolipoprotein A1)
- APOA4 (apolipoprotein A4)
- APOA5 (apolipoprotein A5)
- APOB (apolipoprotein B)
- APOC3 (apolipoprotein C3)
- APOE (apolipoprotein E)
- CD36 (CD36 molecule (CD36 blood group))
- CEL (carboxyl ester lipase)
- CES1 (carboxylesterase 1)
- CETP (cholesteryl ester transfer protein)
- CPT1A (carnitine palmitoyltransferase 1A)
- CPT1B (carnitine palmitoyltransferase 1B)
- CPT2 (carnitine palmitoyltransferase 2)
- DGAT1 (diacylglycerol O-acyltransferase 1)
- DGAT2 (diacylglycerol O-acyltransferase 2)
- LIPA (lipase A, lysosomal acid type)
- LIPC (lipase C, hepatic type)
- LIPE (lipase E, hormone sensitive type)
- LIPF (lipase F, gastric type)
- LIPG (lipase G, endothelial type)
- LPL (lipoprotein lipase)
- MGLL (monoglyceride lipase)
- MOGAT1 (monoacylglycerol O-acyltransferase 1)
- MOGAT2 (monoacylglycerol O-acyltransferase 2)
- MOGAT3 (monoacylglycerol O-acyltransferase 3)
- MTTP (microsomal triglyceride transfer protein)
- P4HB (prolyl 4-hydroxylase subunit beta)
- PLB1 (phospholipase B1)
- PNLIP (pancreatic lipase)
- PNLIPRP1 (pancreatic lipase related protein 1)
- PNLIPRP2 (pancreatic lipase related protein 2 (gene/pseudogene))
- PNPLA3 (patatin like domain 3, 1-acylglycerol-3-phosphate O-acyltransferase)
- PNPLA4 (patatin like domain 4, phospholipase and triacylglycerol lipase)
- SLC27A1 (solute carrier family 27 member 1)

Link: http://www.hmdb.ca/metabolites/HMDB51519
